# NONMMUG015379

Organism: Mus musculus
Source: miEAA, NPInter precursor

microRNAs (4):
mmu-mir-29a mmu-mir-145a mmu-mir-222 mmu-mir-212
